# PIP(20:0/18:2(9Z,12Z))

Organism: Homo sapiens
Source: Harmonizome dataset HMDB Metabolites of Enzymes
Set type: metabolite
Association: protein-metabolite associations by manual literature curation
Measurement: association by literature curation

Genes (80):
- ACAP1 (ArfGAP with coiled-coil, ankyrin repeat and PH domains 1)
- ASAP1 (ArfGAP with SH3 domain, ankyrin repeat and PH domain 1)
- ATP10A (ATPase phospholipid transporting 10A (putative))
- ATP10B (ATPase phospholipid transporting 10B (putative))
- ATP10D (ATPase phospholipid transporting 10D (putative))
- ATP11A (ATPase phospholipid transporting 11A)
- ATP11B (ATPase phospholipid transporting 11B (putative))
- ATP11C (ATPase phospholipid transporting 11C (ATP11C blood group))
- ATP8A1 (ATPase phospholipid transporting 8A1)
- ATP8A2 (ATPase phospholipid transporting 8A2)
- ATP8B1 (ATPase phospholipid transporting 8B1)
- ATP8B2 (ATPase phospholipid transporting 8B2)
- ATP8B3 (ATPase phospholipid transporting 8B3)
- ATP8B4 (ATPase phospholipid transporting 8B4 (putative))
- ATP9A (ATPase phospholipid transporting 9A)
- CAVIN2 (caveolae associated protein 2)
- INPP5D (inositol polyphosphate-5-phosphatase D)
- INPPL1 (inositol polyphosphate phosphatase like 1)
- PIGA (phosphatidylinositol glycan anchor biosynthesis class A)
- PIGB (phosphatidylinositol glycan anchor biosynthesis class B)
- PIGC (phosphatidylinositol glycan anchor biosynthesis class C)
- PIGF (phosphatidylinositol glycan anchor biosynthesis class F)
- PIGG (phosphatidylinositol glycan anchor biosynthesis class G (EMM blood group))
- PIGH (phosphatidylinositol glycan anchor biosynthesis class H)
- PIGL (phosphatidylinositol glycan anchor biosynthesis class L)
- PIGM (phosphatidylinositol glycan anchor biosynthesis class M)
- PIGN (phosphatidylinositol glycan anchor biosynthesis class N)
- PIGO (phosphatidylinositol glycan anchor biosynthesis class O)
- PIGQ (phosphatidylinositol glycan anchor biosynthesis class Q)
- PIGS (phosphatidylinositol glycan anchor biosynthesis class S)
- PIGT (phosphatidylinositol glycan anchor biosynthesis class T)
- PIGU (phosphatidylinositol glycan anchor biosynthesis class U)
- PIGV (phosphatidylinositol glycan anchor biosynthesis class V)
- PIGW (phosphatidylinositol glycan anchor biosynthesis class W)
- PIGX (phosphatidylinositol glycan anchor biosynthesis class X)
- PIGY (phosphatidylinositol glycan anchor biosynthesis class Y)
- PIGZ (phosphatidylinositol glycan anchor biosynthesis class Z (Gwada blood group))
- PIK3C3 (phosphatidylinositol 3-kinase catalytic subunit type 3)
- PIK3CA (phosphatidylinositol-4,5-bisphosphate 3-kinase catalytic subunit alpha)
- PIK3CB (phosphatidylinositol-4,5-bisphosphate 3-kinase catalytic subunit beta)
- PIK3CD (phosphatidylinositol-4,5-bisphosphate 3-kinase catalytic subunit delta)
- PIK3CG (phosphatidylinositol-4,5-bisphosphate 3-kinase catalytic subunit gamma)
- PIP4P1 (phosphatidylinositol-4,5-bisphosphate 4-phosphatase 1)
- PIP4P2 (phosphatidylinositol-4,5-bisphosphate 4-phosphatase 2)
- PISD (phosphatidylserine decarboxylase)
- PITPNA (phosphatidylinositol transfer protein alpha)
- PITPNB (phosphatidylinositol transfer protein beta)
- PITPNC1 (phosphatidylinositol transfer protein cytoplasmic 1)
- PITPNM1 (phosphatidylinositol transfer protein membrane associated 1)
- PITPNM2 (phosphatidylinositol transfer protein membrane associated 2)
- PITPNM3 (PITPNM family member 3)
- PLA1A (phospholipase A1 member A)
- PLCB1 (phospholipase C beta 1)
- PLCB2 (phospholipase C beta 2)
- PLCB3 (phospholipase C beta 3)
- PLCB4 (phospholipase C beta 4)
- PLCD1 (phospholipase C delta 1)
- PLCD3 (phospholipase C delta 3)
- PLCD4 (phospholipase C delta 4)
- PLCE1 (phospholipase C epsilon 1)
- PLCG1 (phospholipase C gamma 1)
- PLCG2 (phospholipase C gamma 2)
- PLCH1 (phospholipase C eta 1)
- PLCH2 (phospholipase C eta 2)
- PLCXD1 (phosphatidylinositol specific phospholipase C X domain containing 1)
- PLCXD2 (phosphatidylinositol specific phospholipase C X domain containing 2)
- PLCXD3 (phosphatidylinositol specific phospholipase C X domain containing 3)
- PLCZ1 (phospholipase C zeta 1)
- PLEKHA8 (pleckstrin homology domain containing A8)
- PLSCR1 (phospholipid scramblase 1)
- PLSCR2 (phospholipid scramblase 2)
- PLSCR3 (phospholipid scramblase 3)
- PLSCR4 (phospholipid scramblase 4)
- PLSCR5 (phospholipid scramblase family member 5)
- PLTP (phospholipid transfer protein)
- PREX1 (phosphatidylinositol-3,4,5-trisphosphate dependent Rac exchange factor 1)
- PTDSS1 (phosphatidylserine synthase 1)
- PTDSS2 (phosphatidylserine synthase 2)
- PTEN (phosphatase and tensin homolog)
- TPTE2 (transmembrane phosphoinositide 3-phosphatase and tensin homolog 2)

Link: http://www.hmdb.ca/metabolites/HMDB09997
